# PMC8202205-NIHMS1706275-supplement-Table S5.xlsx-GATA6-enriched proteins-Table 2 GATA6 Interactome - RIME Enriched High Confidence Proteins With 5-Fold Enrichment Over IgG Controls GATA6

Organism: Homo sapiens
Source: Enrichr library Rummagene transcription factors
Set type: gene sets mined from supplementary tables of open-access papers
Resource: https://rummagene.com/

Genes (170):
CSTF1, CBX3, MDN1, SYNCRIP, TBL1XR1, SUMO2, ZNF326, PSPC1, TAF15, RNPS1, LUC7L2, CPSF1, CPSF7, DDX42, HNRNPUL2, RBM39, GATAD2A, MSH6, H2AZ1, NOSIP, HDAC1, CREBBP, GATA6, FEN1, U2AF1,
DDX1, MSH2, ACTL6A, SET, SF3B2, PSIP1, ZBTB10, GTPBP4, RPL23, SRSF6, SSRP1, MBD3, GMPS, NSUN2, SRRM2, SRSF9, MCM4, MTREX, SNRNP70, RBBP7, XPO1, HAT1, IK, U2SURP, PRPF3,
CDK1, SMARCD2, MTA2, SUPT5H, HNRNPDL, SUB1, EP300, SF3A3, PPM1G, TRIM24, SMARCA5, SMC1A, EOMES, SOX17, SAFB, THRAP3, NOP56, RBM4, TRIM33, RTCB, DDX21, GTF2I, IRF2BP1, SMARCA1, KLC3,
RPL26L1, RPL23A, MCM3, STIP1, PRPF8, DDX46, SNW1, SMARCE1, RBBP4, MTA1, TAGLN2, BUB3, CHERP, LDB1, LUC7L3, LUC7L, PRPF40A, ARID3A, GATAD2B, PDS5A, RBM25, TPR, RREB1, SMU1, PRDM1,
BCLAF1, PSME3, SNRPD2, SNRNP40, CCAR2, RPL26, KDM1A, CTBP2, ADAR, BEND3, MCM6, FUBP3, FIP1L1, MCM5, SMARCD1, VRTN, OTX2, HDGF, TMPO, SETSIP, PAPSS1, ADNP, TOP1, MTA3, CSE1L,
MCM2, NELFE, RPA1, CPSF6, DDX47, SMARCA4, CAND1, TOP2B, CHD4, H2AZ2, RNF20, HNRNPUL1, SF1, SMARCC1, EXOSC10, GATA4, NOP58, GTF3C4, ARID3B, RBM12, SUPT16H, TIAL1, NUDT21, MCM7, GTF3C1,
HMGB2, SNRPA, CBX1, CTBP1, TRA2B, HNRNPH3, XRN2, ZIC3, SALL4, HDAC2, SRRT, XPO5, HMGB3, CDC5L, PRPF6, ELAVL1, POGZ, EWSR1, SRSF10, TLE1

Study: PMC8202205
